Organism: Homo sapiens
Source: Probes & Drugs

Targets (4):
- FFP: biochemical pActivity 4.05
- LMNA (lamin A/C): biochemical pActivity 5.15
- MAPT (microtubule associated protein tau): biochemical pActivity 4.9
- TSHR (thyroid stimulating hormone receptor): biochemical pActivity 4.6

Compound: PD230725
